GO term: mitotic cell cycle phase transition
Species: Arabidopsis thaliana
Database: Gene Ontology annotations
Description: The cell cycle process by which a cell commits to entering the next mitotic cell cycle phase.
Identifier: GO:0044772
Parent terms: is a cell cycle phase transition; is a mitotic cell cycle process
Child terms with annotated genes: G1/S transition of mitotic cell cycle (35); G2/M transition of mitotic cell cycle (7); metaphase/anaphase transition of mitotic cell cycle (4)
Aspect: biological process
Evidence codes: IBA biological aspect of ancestor; IEA electronic annotation

Genes annotated directly (2):
- CKS1 (cyclin-dependent kinase-subunit 1): involved in, IBA
- CKS2 (CDK-subunit 2): involved in, IBA

Genes annotated directly: involved in, IEA (19):
CYC1BAT CYC3B CYCA1;1 CYCA1;2 CYCA2;1 CYCA2;3 CYCA2;4 CYCA3;1 CYCA3;2 CYCA3;3 CYCA3;4 CYCB1;1 CYCB1;3 CYCB1;4 CYCB2;1 CYCB2;2 CYCB2;3 CYCB2;4 CYCB3;1

Further genes annotated to more specific terms (27):
- CDKB1;1 (cyclin-dependent kinase B1;1)
- RBR1 (retinoblastoma-related 1)
- AT1G20590 (cyclin)
- EMB2771 (E3 ubiquitin ligase)
- SDS (Cyclin family protein)
- TSK (tetratricopeptide repeat (TPR)-containing protein)
- CYCD7;1 (CYCLIN D7;1)
- CYCD3;1 (CYCLIN D3;1)
- APC2
- CDC27a (Tetratricopeptide repeat (TPR)-like superfamily protein)
- CDKB1;2 (cyclin-dependent kinase B1;2)
- CYCD3;2 (CYCLIN D3;2)
- CYCD1;1 (CYCLIN D1;1)
- CYCD6;1 (Cyclin D6;1)
- DPB (Transcription factor DP)
- CYCD4;2 (cyclin d4;2)
- CDC2 (cell division control 2)
- CDKB2;2 (cyclin-dependent kinase B2;2)
- CYCB1;5 (CYCLIN B1;5)
- CDKB2;1 (cyclin-dependent kinase B2;1)
- CYCD4;1 (CYCLIN D4;1)
- AT2G31580 (tRNAHis guanylyltransferase)
- CYCD2;1 (Cyclin D2;1)
- HBT (CDC27 family protein)
- CYCD3;3 (CYCLIN D3;3)
- CYCJ18 (cyclin J18)
- CYCD5;1 (cyclin d5;1)
